Organism: Homo sapiens
Source: Enrichr library Rummagene transcription factors
Set type: gene sets mined from supplementary tables of open-access papers
Resource: https://rummagene.com/

Genes (24):
ADAMTS1, ADH1A, ADH1B, ADH1C, CDC6, COL4A2, DDX21, F13B, FOXC2, GGCX, HILPDA, MARVELD1, MCMBP, MED30, MMRN1, NEMP2, NOLC1, NTAQ1, PHLDA1, PRKCB, TRIM47, WTAP, ZFP36, ZFX

Gene list: PMC10363146-41598 2023 38681 MOESM1 ESM.pdf-461-ZBTB46 ZBTB46
Study: PMC10363146
